GO term: selenide, water dikinase activity
Species: Caenorhabditis elegans
Database: Gene Ontology annotations
Description: Catalysis of the reaction: ATP + H2O + hydrogen selenide = AMP + 3 H+ + phosphate + selenophosphorate.
Identifier: GO:0004756
Synonyms: selenophosphate synthase activity
Parent terms: is a kinase activity; is a phosphotransferase activity, paired acceptors
Aspect: molecular function
Evidence codes: IBA biological aspect of ancestor; IEA electronic annotation; ISS sequence or structural similarity

Genes annotated directly (1):
- seld-1 (putative selenide, water dikinase): enables, IEA; ISS; IBA
